Signaling by NTRK2 (TRKB)
Homo sapiens, Harmonizome dataset Reactome Pathways 2024

Link: https://reactome.org/PathwayBrowser/#/R-HSA-9006115
Set type: pathway
Association: protein-pathway associations from curated pathways
Measurement: association by literature curation

Genes (25):
- SHC1 (SHC adaptor protein 1)
- GRIN2B (glutamate ionotropic receptor NMDA type subunit 2B)
- PTPN11 (protein tyrosine phosphatase non-receptor type 11)
- FRS3 (fibroblast growth factor receptor substrate 3)
- KRAS (KRas proto-oncogene, GTPase)
- FRS2 (fibroblast growth factor receptor substrate 2)
- TIAM1 (TIAM Rac1 associated GEF 1)
- BDNF (brain derived neurotrophic factor)
- RAC1 (Rac family small GTPase 1)
- PIK3CA (phosphatidylinositol-4,5-bisphosphate 3-kinase catalytic subunit alpha)
- GRB2 (growth factor receptor bound protein 2)
- NTF3 (neurotrophin 3)
- DOCK3 (dedicator of cytokinesis 3)
- SOS1 (SOS Ras/Rac guanine nucleotide exchange factor 1)
- GAB1 (GRB2 associated binding protein 1)
- FYN (FYN proto-oncogene, Src family tyrosine kinase)
- NRAS (NRAS proto-oncogene, GTPase)
- HRAS (HRas proto-oncogene, GTPase)
- NTRK2 (neurotrophic receptor tyrosine kinase 2)
- NTF4 (neurotrophin 4)
- CDK5 (cyclin dependent kinase 5)
- PIK3R1 (phosphoinositide-3-kinase regulatory subunit 1)
- PLCG1 (phospholipase C gamma 1)
- SRC (SRC proto-oncogene, non-receptor tyrosine kinase)
- CDK5R1 (cyclin dependent kinase 5 regulatory subunit 1)
